Organism: Rattus norvegicus
Source: Rat Genome Database disease ontology annotations
Evidence codes: IDA direct assay; IEP expression pattern; IMP mutant phenotype; ISO sequence orthology

Genes annotated directly (124):
- Agap2 (ArfGAP with GTPase domain, ankyrin repeat and PH domain 2): ISO PMID:21925531
- Alad (aminolevulinate dehydratase): IEP PMID:17320826
- Ankh (ANKH inorganic pyrophosphate transport regulator): IEP PMID:12861042
- Apaf1 (apoptotic peptidase activating factor 1): IDA PMID:11753565
- Apex1 (apurinic/apyrimidinic endodeoxyribonuclease 1): IEP PMID:15854596
- App (amyloid beta precursor protein): susceptibility, ISO PMID:25879152
- Arc (activity-regulated cytoskeleton-associated protein): IEP PMID:23744421
- Bad (BCL2-associated agonist of cell death): IEP PMID:15968425
- Bag3 (BAG cochaperone 3): IEP PMID:12085992
- Bdnf (brain-derived neurotrophic factor): IEP PMID:22826223 | treatment, IDA PMID:17041593
- Becn1 (beclin 1): treatment, IEP PMID:23994218
- Bex3 (brain expressed X-linked 3): treatment, IEP PMID:12873743
- Brd1 (bromodomain containing 1): IEP PMID:22675730
- C7 (complement C7): IDA PMID:12574424
- Casp1 (caspase 1): treatment, IMP PMID:16886979
- Ccl5 (C-C motif chemokine ligand 5): IEP PMID:20940264
- Ccnb1 (cyclin B1): IEP PMID:16242239
- Ccnd1 (cyclin D1): IEP PMID:16696308
- Ccr5 (C-C motif chemokine receptor 5): treatment, IMP PMID:20940264
- Chrna3 (cholinergic receptor nicotinic alpha 3 subunit): treatment, IMP PMID:15469883
- Cstb (cystatin B): IEP PMID:10792446
- Ctss (cathepsin S): ISO PMID:17997037
- Ddit3 (DNA-damage inducible transcript 3): treatment, IEP PMID:25219120
- Dkk1 (dickkopf WNT signaling pathway inhibitor 1): treatment, IMP PMID:17437412
- Dmd (dystrophin): IEP PMID:9539217
- Dusp1 (dual specificity phosphatase 1): IEP PMID:8626780; IEP PMID:8883936
- Dusp6 (dual specificity phosphatase 6): IEP PMID:15496935; IEP PMID:8626780
- Egr1 (early growth response 1): IEP PMID:23744421; ISO PMID:21559295
- Endog (endonuclease G): IEP PMID:20077427
- Eno2 (enolase 2): IEP PMID:15464860
- Epo (erythropoietin): treatment, IDA PMID:23518641
- Erbb4 (erb-b2 receptor tyrosine kinase 4): IDA PMID:22158510; ISO PMID:22158510
- Fas (Fas cell surface death receptor): IEP PMID:11435933
- Fgfr1 (Fibroblast growth factor receptor 1): IEP PMID:8072686
- Fosl1 (FOS like 1, AP-1 transcription factor subunit): treatment, IEP PMID:11488404
- Gabbr1 (gamma-aminobutyric acid type B receptor subunit 1): IDA PMID:15153780; IEP PMID:19054408
- Gad2 (glutamate decarboxylase 2): susceptibility, ISO PMID:8954991
- Gap43 (growth associated protein 43): IEP PMID:11054811
- Gja1 (gap junction protein, alpha 1): IEP PMID:14622215
- Gjb6 (gap junction protein, beta 6): IEP PMID:23149765
- Glud1 (glutamate dehydrogenase 1): IEP PMID:11240587
- Gria1 (glutamate ionotropic receptor AMPA type subunit 1): IEP PMID:19666089
- Grik5 (glutamate ionotropic receptor kainate type subunit 5): IMP PMID:12080343
- Grm8 (glutamate metabotropic receptor 8): IDA PMID:17434465
- Gstp1 (glutathione S-transferase pi 1): treatment, IEP PMID:22038365
- Hcn1 (hyperpolarization-activated cyclic nucleotide-gated potassium channel 1): IEP PMID:17988239
- Hdac2 (histone deacetylase 2): IEP PMID:21987499
- Hrh3 (histamine receptor H3): IDA PMID:15319804
- Hspa5 (heat shock protein family A (Hsp70) member 5): IEP PMID:25219120
- Ifng (interferon gamma): IEP PMID:19944569
- Il1b (interleukin 1 beta): treatment, IEP PMID:16886979
- Il6r (interleukin 6 receptor): IEP PMID:12591161
- Il6st (interleukin 6 cytokine family signal transducer): IEP PMID:14597225
- Map1b (microtubule-associated protein 1B): IEP PMID:11395167; IEP PMID:12598335
- Map3k5 (mitogen-activated protein kinase kinase kinase 5): IEP PMID:12786973
- Marcks (myristoylated alanine rich protein kinase C substrate): IEP PMID:11054811
- Marcksl1 (MARCKS-like 1): IEP PMID:11054811
- Mbd1 (methyl-CpG binding domain protein 1): IEP PMID:12123686
- Mbd2 (methyl-CpG binding domain protein 2): IEP PMID:12123686
- Mbd3 (methyl-CpG binding domain protein 3): IEP PMID:12123686
- Mecp2 (methyl CpG binding protein 2): IEP PMID:12123686
- Msh2 (mutS homolog 2): IEP PMID:10625070
- mt-Cytb (cytochrome b, mitochondrial): IEP PMID:15698621
- Mt3 (metallothionein 3): treatment, IEP PMID:23266720
- Neurl1 (neuralized E3 ubiquitin protein ligase 1): IEP PMID:12213446
- Nfe2l2 (NFE2 like bZIP transcription factor 2): ISO PMID:24333359 | treatment, IDA PMID:24333359
- Ngfr (nerve growth factor receptor): treatment, IEP PMID:12873743
- Npy (neuropeptide Y): IEP PMID:21915341 | treatment, IMP PMID:19038255
- Npy1r (neuropeptide Y receptor Y1): IEP PMID:10521595
- Npy5r (neuropeptide Y receptor Y5): IMP PMID:9212103
- Nqo1 (NAD(P)H quinone dehydrogenase 1): IEP PMID:14991562
- Nr3c1 (nuclear receptor subfamily 3, group C, member 1): IEP PMID:20113635
- Nrg1 (neuregulin 1): IEP PMID:22158510
- Nrgn (neurogranin): IEP PMID:11054811
- Ntrk2 (neurotrophic receptor tyrosine kinase 2): treatment, IEP PMID:17041593
- Pcsk1 (proprotein convertase subtilisin/kexin type 1): IEP PMID:9015327
- Pde4a (phosphodiesterase 4A): IEP PMID:16190900
- Pdyn (prodynorphin): IEP PMID:10691294
- Plau (plasminogen activator, urokinase): ISO PMID:22293605
- Pld1 (phospholipase D1): IEP PMID:15330336
- Pld2 (phospholipase D2): IEP PMID:15330336
- Ppp1r9a (protein phosphatase 1, regulatory subunit 9A): susceptibility, ISO PMID:22357852
- Prickle1 (prickle planar cell polarity protein 1): IEP PMID:21905079
- Ptgs2 (prostaglandin-endoperoxide synthase 2): IEP PMID:17827730; IEP PMID:22826223
- Ptn (pleiotrophin): IEP PMID:8453763
- Ptprz1 (protein tyrosine phosphatase, receptor type Z1): IEP PMID:14637091
- Rasgrf1 (RAS protein-specific guanine nucleotide-releasing factor 1): IEP PMID:23200899
- Reg3b (regenerating family member 3 beta): IEP PMID:21093549
- Rgs10 (regulator of G-protein signaling 10): IEP PMID:12358788
- Rgs4 (regulator of G-protein signaling 4): IEP PMID:12358788
- Rgs7 (regulator of G-protein signaling 7): IEP PMID:12358788
- Rgs8 (regulator of G-protein signaling 8): IEP PMID:12358788
- Rrm1 (ribonucleotide reductase catalytic subunit M1): IEP PMID:15725396
- Rtn4 (reticulon 4): IEP PMID:17439704
- S100b (S100 calcium binding protein B): IEP PMID:15464860 | treatment, IEP PMID:21402140
- Scn2b (sodium voltage-gated channel beta subunit 2): IDA PMID:9672387
- Slc12a2 (solute carrier family 12 member 2): treatment, IMP PMID:16227993
- Slc38a1 (solute carrier family 38, member 1): IEP PMID:21138736
- Slc38a2 (solute carrier family 38, member 2): IEP PMID:21138736
- Slc38a3 (solute carrier family 38, member 3): IEP PMID:21138736
- Slc6a11 (solute carrier family 6 member 11): treatment, IEP PMID:17408599
- Smo (smoothened, frizzled class receptor): IEP PMID:16197497
- Spp1 (secreted phosphoprotein 1): IDA PMID:12132583
- Srebf2 (sterol regulatory element binding transcription factor 2): IEP PMID:19124072
- Sv2a (synaptic vesicle glycoprotein 2a): IMP PMID:27265781
- Sv2a<m1Kyo>: IMP PMID:27265781
- Syt1 (synaptotagmin 1): IEP PMID:8872307
- Syt10 (synaptotagmin 10): IEP PMID:9122248
- Syt4 (synaptotagmin 4): IEP PMID:8872307
- Tacr3 (tachykinin receptor 3): IEP PMID:7898759
- Tnf (tumor necrosis factor): ISO PMID:23333565
- Tnfrsf1a (TNF receptor superfamily member 1A): IEP PMID:23333565
- Tnfrsf1b (TNF receptor superfamily member 1B): IEP PMID:23333565
- Tph2 (tryptophan hydroxylase 2): IEP PMID:22826223
- Uqcrfs1 (ubiquinol-cytochrome c reductase, Rieske iron-sulfur polypeptide 1): IEP PMID:15730530
- Vdac1 (voltage-dependent anion channel 1): treatment, IDA PMID:17893921
- Vdac2 (voltage-dependent anion channel 2): treatment, IDA PMID:17893921
- Vip (vasoactive intestinal peptide): IEP PMID:20369387
- Vtn (vitronectin): IEP PMID:8721676
- Wfs1 (wolframin ER transmembrane glycoprotein): treatment, IEP PMID:19799711
- Wnt2 (Wnt family member 2): IEP PMID:14625142
- Xrcc1 (X-ray repair cross complementing 1): IEP PMID:15854596
- Ywhab (tyrosine 3-monooxygenase/tryptophan 5-monooxygenase activation protein, beta): IDA PMID:12786973
- Ywhaz (tyrosine 3-monooxygenase/tryptophan 5-monooxygenase activation protein, zeta): IEP PMID:16981892

Disease: Experimental Seizures
Seizures that are induced in experimental animals, initiated by application of an electroconvulsive shock, or by the injection of a drug, such as kainic acid, pilocarpine, or pentetrazole.
Identifier: DOID:9007090
Synonyms: experimental epilepsy
Parent terms: is a epilepsy; is a Animal Disease Models
